Organism: Schizosaccharomyces pombe
Source: Gene Ontology annotations
Aspect: biological process
Evidence codes: IBA biological aspect of ancestor; IMP mutant phenotype

Genes annotated directly (1):
- peg1 (CLASP family microtubule-associated protein): involved in, IMP PMID:16951255; IBA

GO term: astral microtubule depolymerization
The removal of tubulin heterodimers from one or both ends of an astral microtubule. An astral microtubule is any of the spindle microtubules that radiate in all directions from the spindle poles and are thought to contribute to the forces that separate the poles and position them in relation to the rest of the cell.
Identifier: GO:0060172
Parent terms: is a microtubule depolymerization; is a astral microtubule organization
